Astrocytoma
Homo sapiens, Comparative Toxicogenomics Database

Identifier: MESH:D001254

Marker or mechanism genes (28):
- NDRG1 (N-myc downstream regulated 1): PMID 15341671
- LATS1 (large tumor suppressor kinase 1): PMID 17049657
- TIAL1 (TIA1 cytotoxic granule associated RNA binding protein like 1): PMID 27106762
- HEY2 (hes related family bHLH transcription factor with YRPW motif 2): PMID 21127729
- MET (MET proto-oncogene, receptor tyrosine kinase): PMID 11223164
- G3BP1 (G3BP stress granule assembly factor 1): PMID 27106762
- KIAA1549 (KIAA1549): PMID 23817572
- HGF (hepatocyte growth factor): PMID 11223164
- ESR1 (estrogen receptor 1): PMID 24680642
- HIF1A (hypoxia inducible factor 1 subunit alpha): PMID 15341671
- AR (androgen receptor): PMID 24680642
- FGFR1 (fibroblast growth factor receptor 1): PMID 23817572
- MMP9 (matrix metallopeptidase 9): PMID 20188714
- NF1 (neurofibromin 1): PMID 20176786, 23817572
- ESR2 (estrogen receptor 2): PMID 24680642
- MMP3 (matrix metallopeptidase 3): PMID 20188714
- BRAF (B-Raf proto-oncogene, serine/threonine kinase): PMID 23817572
- DLL3 (delta like canonical Notch ligand 3): PMID 21127729
- NOTCH1 (notch receptor 1): PMID 21127729
- NTRK2 (neurotrophic receptor tyrosine kinase 2): PMID 23817572
- TP53 (tumor protein p53): PMID 20176786
- KRAS (KRas proto-oncogene, GTPase): PMID 23817572
- HEY1 (hes related family bHLH transcription factor with YRPW motif 1): PMID 21127729
- NCOA3 (nuclear receptor coactivator 3): PMID 24680642
- PTPN11 (protein tyrosine phosphatase non-receptor type 11): PMID 23817572
- ACVR1 (activin A receptor type 1): PMID 24705250
- NOTCH2 (notch receptor 2): PMID 21127729
- LATS2 (large tumor suppressor kinase 2): PMID 17049657
